HSPB8 (Homo sapiens): relations recorded in curated interaction databases

HSPB8 interacts with ABCF3 (BioGRID) [PMID 33961781]; ACAD11 (IntAct/BioGRID) [PMID 28514442, 33961781]; ACTN2 (IntAct/BioGRID) [PMID 32707033]; AHR (BioGRID) [PMID 33961781]; AKAP11 (BioGRID) [PMID 33961781]; AKAP8L (IntAct/BioGRID) [PMID 32707033]; ALMS1 (IntAct/BioGRID) [PMID 28514442, 33961781]; ANAPC5 (BioGRID) [PMID 33961781]; APAF1 (BioGRID) [PMID 33961781]; ARAP3 (BioGRID) [PMID 33961781]; ARFGEF2 (BioGRID) [PMID 33961781]; ARHGEF10 (BioGRID) [PMID 33961781]; ASB4 (BioGRID) [PMID 24337577]; ASCC3 (BioGRID) [PMID 33961781]; ATOSB (IntAct/BioGRID) [PMID 32296183]; ATP2A1 (IntAct/BioGRID) [PMID 32707033]; ATP2A2 (IntAct/BioGRID) [PMID 32707033]; ATXN7L2 (BioGRID) [PMID 32296183]; AURKB (BioGRID) [PMID 31586073]; BAG3 (IntAct/BioGRID/HPRD) [PMID 11591653, 16189514, 21516116, 25036637, 26496610, 28514442 and 6 more]; BLTP2 (BioGRID) [PMID 33961781]; BRCA2 (IntAct/BioGRID) [PMID 28514442, 32707033, 33961781]; C2CD6 (IntAct/BioGRID) [PMID 32296183]; CAMK2B (BioGRID) [PMID 33961781]; CCR1 (BioGRID) [PMID 33961781].
HSPB8 interacts with CDK11A (BioGRID) [PMID 33961781]; CFTR (IntAct) [PMID 26618866]; CHTF18 (BioGRID) [PMID 33961781]; CIAO1 (IntAct/BioGRID) [PMID 32707033]; CIAPIN1 (BioGRID) [PMID 22939629]; CPNE2 (BioGRID) [PMID 33961781]; CRYAB (IntAct/BioGRID) [PMID 16225851]; CSNK2A1 (HPRD) [PMID 11342557]; DCAF10 (BioGRID) [PMID 33961781]; DLGAP4 (BioGRID) [PMID 33961781]; DNAAF5 (BioGRID) [PMID 33961781]; DNAJB6 (BioGRID) [PMID 22366786]; DNAJC10 (IntAct/BioGRID) [PMID 32707033]; DNAJC13 (BioGRID) [PMID 33961781]; DSTN (BioGRID) [PMID 22939629]; DUSP12 (IntAct/BioGRID) [PMID 25416956]; DUSP4 (BioGRID) [PMID 33961781]; DYRK1A (BioGRID) [PMID 30979931]; EEF1A2 (IntAct/BioGRID) [PMID 28514442, 33961781]; EHMT2 (BioGRID) [PMID 33961781]; EIF2AK1 (IntAct) [PMID 31273097]; EMD (IntAct/BioGRID) [PMID 32707033]; ENO3 (IntAct/BioGRID) [PMID 32707033]; ERF (BioGRID) [PMID 33961781]; ESR1 (BioGRID) [PMID 27483141].
HSPB8 interacts with ESRP2 (BioGRID) [PMID 33961781]; ETV3 (BioGRID) [PMID 33961781]; EXPH5 (IntAct/BioGRID) [PMID 28514442, 32707033, 33961781]; FAM83H (IntAct/BioGRID) [PMID 28514442, 33961781]; FOXA1 (BioGRID) [PMID 30572598]; FOXK2 (BioGRID) [PMID 33961781]; FRMD5 (BioGRID) [PMID 33961781]; GAPDHS (IntAct/BioGRID) [PMID 32707033]; GTF2H2 (BioGRID) [PMID 33961781]; HAUS5 (BioGRID) [PMID 33961781]; HELZ (BioGRID) [PMID 33961781]; HERC2P9 (BioGRID) [PMID 33961781]; HSPB1 (BIND/IntAct/BioGRID/HPRD) [PMID 11342557, 14594798, 15122253, 30669930]; HSPB2 (IntAct/BioGRID) [PMID 11342557, 14594798]; HSPB3 (IntAct/BioGRID) [PMID 16225851]; HSPB6 (IntAct/BioGRID/HPRD) [PMID 16225851]; HSPB7 (IntAct/BioGRID/HPRD) [PMID 14594798, 16189514, 25416956, 32296183]; IFT122 (BioGRID) [PMID 33961781]; IFT140 (BioGRID) [PMID 33961781]; IQGAP2 (IntAct/BioGRID) [PMID 32707033]; IQSEC1 (BioGRID) [PMID 33961781]; IRAK3 (BioGRID) [PMID 33961781]; JAK1 (BioGRID) [PMID 33961781]; KANK2 (BioGRID) [PMID 33961781]; KCTD13 (IntAct/BioGRID) [PMID 26186194, 28514442, 33961781].
HSPB8 interacts with KIF11 (IntAct/BioGRID) [PMID 26496610]; KIF20A (BioGRID) [PMID 31586073]; KLHDC10 (BioGRID) [PMID 33961781]; KLHL34 (BioGRID) [PMID 33961781]; KNL1 (BioGRID) [PMID 33961781]; LONRF2 (IntAct/BioGRID) [PMID 28514442, 33961781]; MAP1B (IntAct/BioGRID) [PMID 32707033]; MAPK3 (HPRD) [PMID 11342557]; MISP (IntAct/BioGRID) [PMID 32296183]; MLF1 (BioGRID) [PMID 33961781]; MLF2 (IntAct/BioGRID) [PMID 23414517, 25036637, 32707033]; MYC (BioGRID) [PMID 29467282]; MYH1 (IntAct/BioGRID) [PMID 32707033]; MYH2 (IntAct/BioGRID) [PMID 32707033]; MYH3 (IntAct/BioGRID) [PMID 32707033]; MYH4 (IntAct/BioGRID) [PMID 32707033]; MYH6 (IntAct/BioGRID) [PMID 32707033]; MYH8 (IntAct/BioGRID) [PMID 32707033]; MYL1 (IntAct/BioGRID) [PMID 32707033]; MYL11 (IntAct/BioGRID) [PMID 32707033]; MYO9B (BioGRID) [PMID 33961781]; NAB2 (BioGRID) [PMID 33961781]; NACC2 (BioGRID) [PMID 33961781]; NOD1 (IntAct) [PMID 31273097]; NOD2 (IntAct) [PMID 31273097].
HSPB8 interacts with NPAS1 (BioGRID) [PMID 33961781]; NRSN1 (BioGRID) [PMID 33961781]; NUDT12 (IntAct/BioGRID) [PMID 28514442, 32707033, 33961781]; OSBPL10 (BioGRID) [PMID 33961781]; PDLIM7 (BioGRID) [PMID 33961781]; PKP2 (BioGRID) [PMID 33961781]; PLEKHG4 (BioGRID) [PMID 33961781]; PMVK (BioGRID) [PMID 33961781]; POLD1 (BioGRID) [PMID 33961781]; POLE (BioGRID) [PMID 33961781]; PPIP5K1 (BioGRID) [PMID 33961781]; PRKCA (HPRD) [PMID 11342557]; PYGB (IntAct/BioGRID) [PMID 32707033]; PYGL (IntAct/BioGRID) [PMID 32707033]; PYGM (IntAct/BioGRID) [PMID 32707033]; QRICH1 (IntAct/BioGRID) [PMID 25416956, 32296183, 33961781]; RFX1 (IntAct/BioGRID) [PMID 28514442, 33961781]; RGL3 (BioGRID) [PMID 33961781]; RGPD5 (BioGRID) [PMID 33961781]; RGPD6 (BioGRID) [PMID 33961781]; RGPD8 (BioGRID) [PMID 33961781]; RHBDF2 (BioGRID) [PMID 33961781]; RICTOR (BioGRID) [PMID 33961781]; RIN1 (BioGRID) [PMID 33961781]; RIPK1 (BioGRID) [PMID 33961781].
HSPB8 interacts with RNF113A (BioGRID) [PMID 35819319]; RPIA (IntAct/BioGRID) [PMID 32296183]; RPL11 (BioGRID) [PMID 35073964]; RPTOR (BioGRID) [PMID 33961781]; SAV1 (BioGRID) [PMID 33961781]; SEC16A (IntAct/BioGRID) [PMID 32707033]; SETD2 (IntAct/BioGRID) [PMID 28514442, 33961781]; SLC16A5 (IntAct/BioGRID) [PMID 32296183]; SNCA (BioGRID) [PMID 21905118]; SOCS7 (IntAct/BioGRID) [PMID 32296183]; STATH (IntAct/BioGRID) [PMID 32707033]; SUN1 (BioGRID) [PMID 33961781]; TBC1D2B (BioGRID) [PMID 33961781]; TCF7L2 (BioGRID) [PMID 33961781]; TFCP2L1 (BioGRID) [PMID 33961781]; TONSL (BioGRID) [PMID 33961781]; TP73 (IntAct/BioGRID) [PMID 32707033]; TPM1 (IntAct/BioGRID) [PMID 32707033]; TPM2 (IntAct/BioGRID) [PMID 32707033]; TPM3 (IntAct/BioGRID) [PMID 32707033]; TRAPPC6A (IntAct/BioGRID) [PMID 32296183]; TRIB1 (BioGRID) [PMID 33961781]; TTN (IntAct/BioGRID) [PMID 32707033]; TUBA1A (BioGRID) [PMID 33961781]; TUBB8 (BioGRID) [PMID 33961781].
HSPB8 interacts with TUBGCP6 (BioGRID) [PMID 33961781]; UBXN6 (BioGRID) [PMID 33961781]; USP11 (IntAct/BioGRID) [PMID 32707033]; USP12 (BioGRID) [PMID 33961781]; USP34 (BioGRID) [PMID 33961781]; VPS16 (BioGRID) [PMID 33961781]; VPS33A (BioGRID) [PMID 33961781]; VWA8 (IntAct/BioGRID) [PMID 28514442, 32707033, 33961781]; WDR20 (IntAct/BioGRID) [PMID 28514442, 33961781]; WDR81 (IntAct/BioGRID) [PMID 32707033]; XAB2 (BioGRID) [PMID 33961781]; XPO1 (BioGRID) [PMID 26673895]; ZBTB20 (BioGRID) [PMID 33961781]; ZCCHC3 (IntAct/BioGRID) [PMID 32707033]; ZER1 (BioGRID) [PMID 33961781]; ZNF195 (BioGRID) [PMID 33961781]; ZNF92 (IntAct/BioGRID) [PMID 28514442].
HSPB8 is in a complex with BAG3 (CORUM) [PMID 20060297]; HSPA8 (CORUM) [PMID 20060297]; STUB1 (CORUM) [PMID 20060297].